# negative regulation of membrane repolarization during ventricular cardiac muscle cell action potential (GO:1905025)

Organism: Homo sapiens
Source: miEAA, GO Annotations indirect mature

microRNAs (18):
hsa-miR-1247-3p, hsa-miR-3689d, hsa-miR-4447, hsa-miR-4472, hsa-miR-455-3p, hsa-miR-6134, hsa-miR-6499-3p, hsa-miR-6516-5p, hsa-miR-6751-5p, hsa-miR-6752-5p, hsa-miR-6799-5p, hsa-miR-6803-5p, hsa-miR-6807-5p, hsa-miR-6835-5p, hsa-miR-6842-5p, hsa-miR-6851-5p, hsa-miR-7110-5p, hsa-miR-92a-2-5p
